# EMILIN-1-related connective tissue disease ORPHA:485418

Organism: Homo sapiens
Source: Enrichr library Orphanet Augmented 2021
Set type: genes associated with a disease
Resource: http://www.orphadata.org/

Genes (101):
CDH11 PODN HSPB2 DCHS1 C1R THBS2 LUM CSPG4 COL15A1 MFAP4 LMOD1 NUCB1 ADGRL4 CDC42EP5 FMOD RCN3 MRC2 CTSK ISLR FIBIN HTRA3 CXCL12 COL1A2 FAP COL4A2
CLEC3B PCOLCE LTBP2 MEDAG MXRA5 FBN1 ENG CCN4 DCN C1S LRP1 PLPP7 ACVRL1 EFEMP2 MMP14 COL5A1 COL16A1 NID2 COL8A2 SPARC COL6A1 ECM1 OLFML2B EVA1B LZTS2
PCDH18 CLEC11A COL6A2 MRGPRF SOD3 HSPB6 SCARF2 PAMR1 C11orf96 HSPB7 PDGFRB DPT ADAM33 ZNF358 PDGFRA COL5A2 PRRX1 ZCCHC24 POSTN IGFBP4 NID1 OLFML3 ACTA2 BGN COL3A1
ADGRA2 DDR2 TMEM119 MXRA8 CD248 COL1A1 SSC5D C1QTNF5 TAGLN COL6A3 ADAMTS2 EMILIN1 THY1 AEBP1 GAS6 TIMP3 TGFB1I1 CYGB MMP2 COPZ2 COL5A3 FBLN2 ELN ANGPTL2 LRRC32
FNDC1
